Organism: Drosophila melanogaster
Source: FlyBase phenotype annotations (phenotypic class, or the anatomical structure affected)

Genes whose perturbation gives this phenotype (23):
- Apc2 (Adenomatous polyposis coli 2): Apc2<N175K> PMID:11862214
- Arp3 (Actin-related protein 3): Arp3<schwachling> (embryonic stage) PMID:18388318
- bark (bark beetle): bark<L200> (somatic clone) PMID:29706514
- cert (ceramide transfer protein): cert<1> PMID:17592126
- cher (cheerio): cher<2> PMID:9093858
- dop (drop out): dop<1> (embryonic stage) PMID:16934003
- lsn (larsen): lsn<NN31> (somatic clone) PMID:19571114
- mfr (misfire): mfr<Z0695> PMID:17386097
- Pi4KIIIalpha (Phosphatidylinositol 4-kinase III alpha): Pi4KIIIα<Δ123> (germline clone) PMID:24413170
- Pxt (Peroxinectin-like): Pxt<f01000> PMID:18216169
- Rab6 (Rab6): Rab6<D23D> (germline clone, oogenesis) PMID:34186008
- rdgB (retinal degeneration B): rdgB<9> PMID:32716137
- Rok (Rho kinase): Rok<2> (germ-line clone) PMID:16887114; Rok<1> (germ-line clone) PMID:16887114
- scra (scraps): scra<3> (maternal effect) PMID:15930114
- shi (shibire): shi<2> (heat sensitive) PMID:25661871
- snky (sneaky): snky<1> PMID:17092953
- Src64B (Src oncogene at 64B): Src64B<Δ17> (embryonic stage 5) PMID:14736750
- vih (vihar): vih<ΔN-4> (oogenesis) PMID:34186008; vih<ΔN-9> (oogenesis) PMID:34186008
- Vps2 (Vacuolar protein sorting 2): Vps2<PP6> (somatic clone) PMID:19571114
- Vps25 (Vacuolar protein sorting 25): Vps25<A3> (somatic clone) PMID:19571114
- Vps28 (Vacuolar protein sorting 28): Vps28<D2> (somatic clone) PMID:19571114; Vps28<B9> (somatic clone) PMID:19571114; Vps28<A2> (somatic clone) PMID:19571114
- Vrp1 (Verprolin 1): Vrp1<f06715> (embryonic stage) PMID:18388318; Vrp1<D30> (embryonic stage) PMID:18388318
- WASp (WASp): WASp<3D3-035> (embryonic stage) PMID:18388318

Phenotype: plasma membrane
